microRNA set: response to starvation
Species: Mus musculus
Database: miEAA, miRPathDB GO Biological process mature

microRNAs (8):
mmu-miR-151-3p mmu-miR-196a-5p mmu-miR-196b-5p mmu-miR-1a-3p mmu-miR-206-3p mmu-miR-331-5p mmu-miR-378b mmu-miR-463-3p
